Organism: Sus scrofa
Source: Gene Ontology annotations
Aspect: molecular function
Evidence codes: IBA biological aspect of ancestor; IEA electronic annotation

Genes annotated directly (2):
- SLC6A14 (solute carrier family 6 member 14): enables, IBA
- SLC6A15 (solute carrier family 6 member 15): enables, IEA

GO term: branched-chain amino acid:sodium symporter activity
Enables the transfer of a solute or solutes from one side of a membrane to the other according to the reaction: branched-chain amino acid(out) + cation(out) = branched-chain amino acid(in) + cation(in).
Identifier: GO:0015657
Parent terms: is a organic acid:sodium symporter activity; is a branched-chain amino acid transmembrane transporter activity
